# Abnormal cardiac septum morphology

Organism: Homo sapiens
Source: Human Phenotype Ontology gene annotations
Further genes annotated only to more specific terms: 743

An anomaly of the intra-atrial or intraventricular septum.

Genes with this phenotype in their diseases (105):
- TBX4 (T-box transcription factor 4): Tetraamelia-multiple malformations syndrome (ORPHA:3301, frequent)
- LETM1 (leucine zipper and EF-hand containing transmembrane protein 1): Wolf-Hirschhorn syndrome (ORPHA:280, frequent)
- CCND2 (cyclin D2): Megalencephaly-polymicrogyria-postaxial polydactyly-hydrocephalus syndrome (ORPHA:83473, frequent)
- CLIP2 (CAP-Gly domain containing linker protein 2): Williams syndrome (ORPHA:904, occasional)
- PALB2 (partner and localizer of BRCA2): Fanconi anemia (ORPHA:84, frequent)
- CCNQ (cyclin Q): Syndactyly-telecanthus-anogenital and renal malformations syndrome (ORPHA:140952, frequent)
- CTBP1 (C-terminal binding protein 1): Wolf-Hirschhorn syndrome (ORPHA:280, frequent)
- RECQL4 (RecQ like helicase 4): Baller-Gerold syndrome (ORPHA:1225, occasional)
- FANCL (FA complementation group L): Fanconi anemia (ORPHA:84, frequent)
- UBR1 (ubiquitin protein ligase E3 component n-recognin 1): Johanson-Blizzard syndrome (ORPHA:2315, occasional)
- NSDHL (NAD(P) dependent 3-beta-hydroxysteroid dehydrogenase NSDHL): CHILD syndrome (OMIM:308050)
- SKI (SKI proto-oncogene): 1p36 deletion syndrome (ORPHA:1606, occasional)
- RFWD3 (ring finger and WD repeat domain 3): Fanconi anemia (ORPHA:84, frequent)
- PRDM16 (PR/SET domain 16): 1p36 deletion syndrome (ORPHA:1606, occasional)
- PIGG (phosphatidylinositol glycan anchor biosynthesis class G (EMM blood group)): Wolf-Hirschhorn syndrome (ORPHA:280, frequent)
- CDC42 (cell division cycle 42): Takenouchi-Kosaki syndrome (OMIM:616737)
- ELN (elastin): Williams syndrome (ORPHA:904, occasional)
- WNT3 (Wnt family member 3): Tetraamelia-multiple malformations syndrome (ORPHA:3301, frequent)
- DNAJC30 (DnaJ heat shock protein family (Hsp40) member C30): Williams syndrome (ORPHA:904, occasional)
- KCNAB2 (potassium voltage-gated channel subfamily A regulatory beta subunit 2): 1p36 deletion syndrome (ORPHA:1606, occasional)
- FANCF (FA complementation group F): Fanconi anemia (ORPHA:84, frequent)
- RMRP (RNA component of mitochondrial RNA processing endoribonuclease): Cartilage-hair hypoplasia (ORPHA:175, very frequent)
- DMPK (DM1 protein kinase): Congenital-onset Steinert myotonic dystrophy (ORPHA:589821, occasional)
- FAAP100 (FA core complex associated protein 100): Fanconi anemia (ORPHA:84, frequent)
- FANCI (FA complementation group I): Fanconi anemia (ORPHA:84, frequent)
- MYH7 (myosin heavy chain 7): Ebstein malformation of the tricuspid valve (ORPHA:1880, frequent)
- UBE4B (ubiquitination factor E4B): 1p36 deletion syndrome (ORPHA:1606, occasional)
- FKBP6 (FKBP prolyl isomerase family member 6 (inactive)): Williams syndrome (ORPHA:904, occasional)
- XRCC2 (X-ray repair cross complementing 2): Fanconi anemia (ORPHA:84, frequent)
- PDPN (podoplanin): 1p36 deletion syndrome (ORPHA:1606, occasional)
- HNRNPU (heterogeneous nuclear ribonucleoprotein U): 1q44 microdeletion syndrome (ORPHA:238769, frequent)
- SMAD4 (SMAD family member 4): Myhre syndrome (ORPHA:2588, frequent)
- HCCS (holocytochrome c synthase): Microphthalmia with linear skin defects syndrome (ORPHA:2556, frequent)
- NKX2-5 (NK2 homeobox 5): Atrial septal defect-atrioventricular conduction defects syndrome (ORPHA:1479, very frequent)
- EIF4H (eukaryotic translation initiation factor 4H): Williams syndrome (ORPHA:904, occasional)
- POLR1A (RNA polymerase I subunit A): Burn-McKeown syndrome (ORPHA:1200, frequent)
- FANCE (FA complementation group E): Fanconi anemia (ORPHA:84, frequent)
- HOXD13 (homeobox D13): VACTERL/VATER association (ORPHA:887, frequent)
- RERE (arginine-glutamic acid dipeptide repeats): 1p36 deletion syndrome (ORPHA:1606, occasional)
- BRCA1 (BRCA1 DNA repair associated): Fanconi anemia (ORPHA:84, frequent)
- MMP23B (matrix metallopeptidase 23B): 1p36 deletion syndrome (ORPHA:1606, occasional)
- GATA4 (GATA binding protein 4): 8p23.1 microdeletion syndrome (ORPHA:251071, frequent)
- GTF2I (general transcription factor IIi): Williams syndrome (ORPHA:904, occasional)
- MAD2L2 (mitotic arrest deficient 2 like 2): Fanconi anemia (ORPHA:84, frequent)
- DDX3X (DEAD-box helicase 3 X-linked): Toriello-Carey syndrome (ORPHA:3338, frequent)
- RAD51 (RAD51 recombinase): Fanconi anemia (ORPHA:84, frequent)
- MMP21 (matrix metallopeptidase 21): heterotaxy, visceral, 7, autosomal (OMIM:616749)
- MYMK (myomaker, myoblast fusion factor): Carey-Fineman-Ziter syndrome 1 (OMIM:254940)
- FANCC (FA complementation group C): Fanconi anemia (ORPHA:84, frequent)
- KMT2D (lysine methyltransferase 2D): Kabuki syndrome (ORPHA:2322, frequent)
- LIMK1 (LIM domain kinase 1): Williams syndrome (ORPHA:904, occasional)
- PRKCZ (protein kinase C zeta): 1p36 deletion syndrome (ORPHA:1606, occasional)
- NKX2-1 (NK2 homeobox 1): Brain-lung-thyroid syndrome (ORPHA:209905, occasional)
- HSPG2 (heparan sulfate proteoglycan 2): 1p36 deletion syndrome (ORPHA:1606, occasional)
- GTF2IRD1 (GTF2I repeat domain containing 1): Williams syndrome (ORPHA:904, occasional)
- CHD7 (chromodomain helicase DNA binding protein 7): CHARGE syndrome (ORPHA:138, frequent)
- RSPO2 (R-spondin 2): Tetraamelia-multiple malformations syndrome (ORPHA:3301, frequent)
- UBE2T (ubiquitin conjugating enzyme E2 T): Fanconi anemia (ORPHA:84, frequent)
- GTF2IRD2 (GTF2I repeat domain containing 2): Williams syndrome (ORPHA:904, occasional)
- METTL27 (methyltransferase like 27): Williams syndrome (ORPHA:904, occasional)
- SPEN (spen family transcriptional repressor): 1p36 deletion syndrome (ORPHA:1606, occasional)
- RFC2 (replication factor C subunit 2): Williams syndrome (ORPHA:904, occasional)
- PIK3R2 (phosphoinositide-3-kinase regulatory subunit 2): Megalencephaly-polymicrogyria-postaxial polydactyly-hydrocephalus syndrome (ORPHA:83473, frequent)
- FANCD2 (FA complementation group D2): Fanconi anemia (ORPHA:84, frequent)
- SALL1 (spalt like transcription factor 1): Townes-Brocks syndrome (ORPHA:857, occasional)
- GABRD (gamma-aminobutyric acid type A receptor subunit delta): 1p36 deletion syndrome (ORPHA:1606, occasional)
- NCF1 (neutrophil cytosolic factor 1): Williams syndrome (ORPHA:904, occasional)
- LUZP1 (leucine zipper protein 1): 1p36 deletion syndrome (ORPHA:1606, occasional)
- KDM6A (lysine demethylase 6A): Kabuki syndrome (ORPHA:2322, frequent)
- FLNA (filamin A): Neuronal intestinal pseudoobstruction (ORPHA:99811, frequent); Melnick-Needles syndrome (ORPHA:2484, frequent); Otopalatodigital syndrome type 2 (ORPHA:90652, frequent)
- PACS1 (phosphofurin acidic cluster sorting protein 1): Schuurs-Hoeijmakers syndrome (OMIM:615009, occasional)
- COX7B (cytochrome c oxidase subunit 7B): Microphthalmia with linear skin defects syndrome (ORPHA:2556, frequent)
- EHMT1 (euchromatic histone lysine methyltransferase 1): Kleefstra syndrome due to 9q34 microdeletion (ORPHA:96147, frequent)
- TRIM33 (tripartite motif containing 33): Dislocation of the hip-dysmorphism syndrome (ORPHA:2412, frequent)
- MKS1 (MKS transition zone complex subunit 1): Meckel syndrome, type 1 (OMIM:249000)
- NDUFB11 (NADH:ubiquinone oxidoreductase subunit B11): Microphthalmia with linear skin defects syndrome (ORPHA:2556, frequent)
- FANCG (FA complementation group G): Fanconi anemia (ORPHA:84, frequent)
- STX1A (syntaxin 1A): Williams syndrome (ORPHA:904, occasional)
- VPS37D (VPS37D subunit of ESCRT-I): Williams syndrome (ORPHA:904, occasional)
- TBL2 (transducin beta like 2): Williams syndrome (ORPHA:904, occasional)
- RBM8A (RNA binding motif protein 8A): Thrombocytopenia-absent radius syndrome (ORPHA:3320, occasional)
- NSD2 (nuclear receptor binding SET domain protein 2): Wolf-Hirschhorn syndrome (ORPHA:280, frequent)
- FANCA (FA complementation group A): Fanconi anemia (ORPHA:84, frequent)
- CASZ1 (castor zinc finger 1): 1p36 deletion syndrome (ORPHA:1606, occasional)
- BUD23 (BUD23 rRNA methyltransferase and ribosome maturation factor): Williams syndrome (ORPHA:904, occasional)
- ASXL1 (ASXL transcriptional regulator 1): Bohring-Opitz syndrome (ORPHA:97297, very rare)
- BRIP1 (BRCA1 interacting DNA helicase 1): Fanconi anemia (ORPHA:84, frequent)
- BCOR (BCL6 corepressor): Oculofaciocardiodental syndrome (ORPHA:2712, very frequent)
- RAD51C (RAD51 paralog C): Fanconi anemia (ORPHA:84, frequent)
- FANCM (FA complementation group M): Fanconi anemia (ORPHA:84, frequent)
- NELFA (negative elongation factor complex member A): Wolf-Hirschhorn syndrome (ORPHA:280, frequent)
- SEMA3E (semaphorin 3E): CHARGE syndrome (ORPHA:138, frequent)
- CPLX1 (complexin 1): Wolf-Hirschhorn syndrome (ORPHA:280, frequent)
- BRCA2 (BRCA2 DNA repair associated): Fanconi anemia (ORPHA:84, frequent)
- B3GLCT (beta 3-glucosyltransferase): Peters plus syndrome (ORPHA:709, frequent)
- FANCB (FA complementation group B): Fanconi anemia (ORPHA:84, frequent)
- ERCC4 (ERCC excision repair 4, endonuclease catalytic subunit): Fanconi anemia (ORPHA:84, frequent)
- SLX4 (SLX4 structure-specific endonuclease subunit): Fanconi anemia (ORPHA:84, frequent)
- AKT3 (AKT serine/threonine kinase 3): Megalencephaly-polymicrogyria-postaxial polydactyly-hydrocephalus syndrome (ORPHA:83473, frequent)
- TMEM270 (transmembrane protein 270): Williams syndrome (ORPHA:904, occasional)
- KIF7 (kinesin family member 7): acrocallosal syndrome (OMIM:200990)
- PIGN (phosphatidylinositol glycan anchor biosynthesis class N): Fryns syndrome (ORPHA:2059, frequent)
- BAZ1B (bromodomain adjacent to zinc finger domain 1B): Williams syndrome (ORPHA:904, occasional)
- DACT1 (dishevelled binding antagonist of beta catenin 1): Townes-Brocks syndrome (ORPHA:857, occasional)
- TXNL4A (thioredoxin like 4A): Burn-McKeown syndrome (ORPHA:1200, frequent)

Identifier: HP:0001671
Synonyms: Abnormality of the cardiac septa; Heart septal defect; Septal defects
Parent terms: is a Abnormal heart morphology
Child terms with annotated genes: Atrioventricular canal defect (75); Abnormal ventricular septum morphology (573); Abnormal atrial septum morphology (591)
